GO term: D-alanine catabolic process
Species: Canis lupus familiaris
Database: Gene Ontology annotations
Description: The chemical reactions and pathways resulting in the breakdown of D-alanine.
Identifier: GO:0055130
Synonyms: (2R)-2-aminopropanoic acid catabolic process
Parent terms: is a D-amino acid catabolic process
Aspect: biological process
Evidence codes: IBA biological aspect of ancestor; IEA electronic annotation

Genes annotated directly (1):
- DAO (D-amino acid oxidase): involved in, IBA; IEA
